Memory Disorders
Homo sapiens, Harmonizome dataset DisGeNET Gene-Disease Associations

Link: https://www.disgenet.org/browser/0/1/0/C0025261
Set type: disease
Association: gene-disease associations curated from genetic association studies
Measurement: genetic association by data aggregation from genome-wide association and other genetic association studies

Genes (61):
ABL1, ACE, ACHE, ADRA1A, AKAP5, APOE, APP, AVP, BCL2, CACNA1D, CALY, CHD1, CHRM1, CHRNA7, CNR1, CNTNAP2, COMT, CPEB1, CREB1, CX3CR1, CYP19A1, DRD2, EGR1, GABRA5, GIT1,
GRPR, GSK3B, HLA-DPB1, HRH3, HTR1A, HTR4, HTR6, HTR7, IGF2, IL1B, INS, KL, KLK8, LNPEP, MAGI2, MAPT, MDK, MIF, NCOA1, NOS1, NPY, NQO2, PDE2A, PNOC, PRKN,
PSEN1, REL, SIGMAR1, SLC17A6, SLC17A7, SLC6A3, SLC6A4, SPHK2, STAT3, SYP, VEGFA
